Set: GOBP_G1_TO_G0_TRANSITION
Species: Homo sapiens
Database: MSigDB 2026.2.Hs, GO biological process
Description: G1 to G0 transition
Exact source: GO:0070314

Members (14):
CAPN3, MYBBP1A, GATA6, STRADA, TP53, SLC39A5, ZBTB17, RPL23, RRP8, ECRG4, WDR6, ZNF503, CYP27B1, STK11
